# Mlf (Myelodysplasia/myeloid leukemia factor)

Organism: Drosophila melanogaster
Source: TFLink, small- and large-scale evidence

Targets (1975):
14-3-3epsilon, 312, 4E-T, Aatf, ABCD, abd-A, Abl, Abp1, abs, ACC, Ace, Ack-like, Acn, Acsl, Acsl-RA, ACSL1, Actbeta, ACXD, Adar, AdipoR, Adss, Aef1, AGO1, Agpat4, agt,
AIMP1, AIMP3, Alas, alc, Aldh, Aldh-RA, Alg3, Alh, Alh-RI, Alhambra, alien, Alp12, alph, alph-RE, alpha-catenin-related-RA, alpha-Catr, alpha-Man-Ib, alphaTub84B, AlstR-RB, alt, Amph, ana3, Ance, anne, Anp32a,
Ant2, AnxB11, AnxB9, aop, aos, AOX3, ap, AP-2alpha, Apc, aPKC, apolpp, Appl, apt, apt-RB, Apt1, AQP, aqz, Arf1, Arf4, Arf6, Arfrp1, ArgRS-m, Arl4, Arms, Arp10,
Arp3, arr, Arts, Asator, ash1, ast, AstA-R1, Asx, ATbp, Atg13, Atg18a, Atg8a, atms, Atox1, Atpalpha, ATPCL, ATPsynB, ATPsynbeta, ATPsynC, ATPsynD, ATPsynF, Atxn7, aux, ave, Axn,
B4, B52, bab2, ball, bam, barc, bark, bbc, bbc-RB, BBIP1, bbx, BCAS2, bcd, BcDNA, BcDNA.GH03108, BcDNA.GH04637, BcDNA.GH06717, BcDNA.GH08789, BcDNA.LD22679, BCL7-like, bdg, bel, ben, Best1, Bet3,
beta-Man, beta-PheRS, betaCOP, betaTub56D, betaTub60D, bi, Bicra, bigmax, bin3, bip2-RA, Bka, blanks, BOD1, bol, Boot, BORCS7, brat, Brca2, Brd8, Bre1, brk, Bro, Bruce, Bruce-RA, brv3,
bsf, Bsg, BTBD9, BtbVII, btd, Bub1, bug, bun, bves, Bx, Bx42, c12.1, c12.2, C15, cad, Cadps, Caf1-180, Caf1-180-RB, CAH3, CalpA, Cals, caly, CaMKI, CaMKII, Capr,
caps, CASK, caup, Golgin97, Ccdc114, CCHa1-R, CCT2, CCT3, CD98hc, Cdc14, Cdc27, Cdc6, cdi, cdi-RA, Cdk2, cerv, Cftr, cg, cg-RF, CG10026, CG10053, CG10098, CG10171, CG10249-RJ, CG10254,
CG10260-RB, CG10283, CG10283-RB, CG10286, CG10321, CG10324, CG10332, CG10445, CG10462, CG10465, CG10543, CG10543-RC, CG10565, CG10576, CG10581, CG10600, CG10602, CG10727, CG10874, CG10874-RB, CG10898, CG10931, CG11030, CG1105, CG11052,
CG11076, CG11109, CG11138-RC, CG11168, CG11168-RA, CG11180, CG11180-RA, CG11198-RA, CG11247, CG11360, CG11362, CG11454, CG11597, CG11597-RA, CG11608, CG11608-RA, CG11629, CG11638, CG11638-RA, CG11686, CG11714, CG11779, CG11779-RA, CG11779-RB, CG11857,
CG11859-RA, CG11870-RC, CG11872-RA, CG11873-RA, CG11882, CG11885, CG11929, CG11961, CG11963-RB, CG11964, CG12010, CG12010-RB, CG12016, CG12054, CG12075, CG12077-RA, CG12091, CG12104, CG12112, CG12211, CG12236, CG12237, CG12547, CG12643, CG1271,
CG12772-RA, CG12818, CG12849, CG12851, CG12863, CG12863-RA, CG12929, CG12929-RA, CG12929-RB, CG12935, CG12974, CG12986, CG13004, CG13004-RA, CG13086, CG13087-RA, CG13334, CG13339, CG13339-RA, CG1344, CG13484, CG13501, CG13531, CG13560, CG13560-RA,
CG1360, CG13631, CG13689, CG13692, CG13698, CG1371, CG13762-RB, CG13775, CG13775-RA, CG13850, CG13896, CG13912, CG13917, CG14135, CG1416, CG14200, CG14200-RA, CG14235-RA, CG14244, CG14321, CG14321-RA, CG14339, CG14414, CG14478, CG14502,
CG14523-RA, CG14527-RA, CG14641, CG14645, CG14647, CG14696, CG14696-RA, CG14710, CG14795, CG1486, CG14860, CG14929-RA, CG14990, CG14990-RA, CG15111, CG15118, CG15120, CG15120-RA, CG15160, CG15386, CG15435, CG15445, CG15601, CG15609-RE, CG1571,
CG15717, CG15744-RA, CG15747, CG15891, CG15891-RA, CG15892, CG15916, CG1628, CG16718-RB, CG1677, CG16779, CG16779-RA, CG16787, CG16804, CG16888, CG16903, CG16936-RA, CG17090-RA, CG17219, CG17249, CG17271, CG17327, CG17328, CG17337-RA, CG17370-RC,
CG17385, CG17490, CG17493, CG17544, CG17625, CG17681, CG17681-RA, CG17689-RA, CG17734, CG17734-RB, CG17746, CG17816, CG17841, CG17883, CG17977, CG18011, CG18065-RA, CG1809, CG1812, CG18170, CG18259, CG18428, CG18428-RA, CG18528, CG18549,
CG18659, CG18659-RA, CG18766, CG18815-RA, CG1896, CG1910, CG1965, CG1998, CG2003, CG2006, CG2059, CG2162, CG2246, CG2310, CG2321, CG2519, CG2765, CG2767, CG2790, CG2875, CG2889, CG2921, CG2924, CG2930, CG2931,
CG2972, CG2993, CG30015, CG3009, CG30096, CG30122, CG30122-RB, CG30289, CG30346, CG3038, CG30387-RG, CG30389, CG30394, CG3040, CG30428, CG30484, CG30484-RA, CG3085, CG3104, CG31041, CG31041-RA, CG31063, CG31120-RB, CG31123, CG31149-RA,
CG31279, CG31279-RB, CG31367-RA, CG31516, CG31626, CG31626-RB, CG31637, CG3165, CG31720-RA, CG31798, CG31810, CG31974, CG31998, CG31998-RA, CG32016-RC, CG32017, CG32147, CG32164-RA, CG32194, CG32221, CG3223, CG32301, CG32301-RC, CG32316, CG32369,
CG32428, CG32428-RA, CG32473, CG32473-RA, CG32473-RB, CG32473-RC, CG3251, CG32521-RA, CG3253, CG32638, CG32679, CG32679-RA, CG32685-RC, CG32705, CG32717-RA, CG32763-RA, CG32782-RC, CG32812, CG32920, CG33047, CG33111, CG33155, CG33170, CG33170-RA, CG33199,
CG33203, CG33217, CG33515-RA, CG3358, CG33632, CG33635, CG33635-RA, CG3364, CG33679, CG33679-RA, CG33791, CG33791-RB, CG33932, CG33941, CG33977-RA, CG34001, CG34001-RA, CG34054, CG34054-RA, CG3407, CG34133, CG34150, CG34199, CG34203, CG34288,
CG34345, CG34359-RC, CG3436, CG34376, CG3500, CG3505, CG3548, CG3626, CG3651, CG3698, CG3726, CG3735, CG3776, CG3777, CG3808, CG3815, CG3847, CG3918, CG3961, CG40045, CG40045-RA, CG40451-RA, CG4049, CG4080, CG41099,
CG41128, CG4119, CG41378, CG41378-RA, CG41623-RA, CG42238, CG42238-RA, CG42245-RA, CG42306, CG42313-RA, CG42340, CG42353, CG42354, CG42371, CG4238, CG4239, CG42535, CG42535-RA, CG42536, CG42536-RA, CG42542, CG42613, CG42680, CG42724, CG42788,
CG42806-RB, CG42813-RA, CG4282, CG42832, CG4293, CG43078, CG43293, CG43367, CG4360, CG43844, CG44088, CG44194, CG44286, CG4496, CG45085, CG45086, CG45100, CG45218, CG4598, CG4612, CG4627, CG46306, CG46311, CG4820, CG4927,
CG4949, CG4970, CG4975, CG4984, CG5004, CG5087, CG5114, CG5134, CG5149, CG5180, CG5214, CG5273, CG5292, CG5346, CG5439, CG5455, CG5569, CG5674, CG5757, CG5793, CG5885, CG5913, CG5916, CG5946, CG5989,
CG6040, CG6094, CG6254, CG6282, CG6294, CG6299, CG6310, CG6329, CG6420, CG6425, CG6465, CG6470, CG6638, CG6685, CG6707, CG6766, CG6788, CG6791, CG6833, CG6891, CG6928, CG6983, CG7044, CG7120, CG7130,
CG7133, CG7148, CG7156, CG7227, CG7518, CG7546, CG7565, CG7600, CG7744, CG7878, CG7879, CG7881, CG7943, CG7963, CG7987, CG8026, CG8036, CG8132, CG8155, CG8173, CG8176, CG8204, CG8229, CG8249, CG8281,
CG8366, CG8405, CG8446, CG8478, CG8490, CG8500, CG8547, CG8613, CG8765, CG8788, CG8810, CG8837, CG8839, CG8841, CG8861, CG8927, CG8950, CG9018, CG9171, CG9175, CG9216, CG9281, CG9331, CG9356, CG9380,
CG9399, CG9436, CG9577, CG9626, CG9641, CG9674, CG9727, CG9752, CG9798, CG9875, CG9902, CG9945, CG9992, Chc, Chchd2, Chchd3, CheA56a, CheB93b, CheB93b-RA, chif, chm, chm-RA, CHMP2B, chn, chrb,
ci, CIAPIN1, cib, cic, cindr, Cip4, Cip4-RB, Cisd2, ck, CkIalpha, CkIIalpha, CkIIbeta, ckn, Cks30A, Clic, Cln7, Cnb, cnc, Cndp2, cnn, cno, Cnot4, Coa7, conv, cora,
coro, Cortactin, COX6B, COX7AL2, COX8, Cpes, Cpr, Cpsf160, crc, CrebA, CrebB, Crk, croc, crp, Crtc, CSN6, csul, csw, ct, cta, Cul2, Cul5, CycB, CycD, CycE,
CycT, CycY, Cyfip, Cyp1, cyp33, Cyp4e2, Cypl, cyst, Cyt-b5, D19B, d4, DAAM, daed, Dap160, Daxx, dbeta3GnT, Dbp80, dco, Dd, Deaf1, Dfd, Dg, dgo, dgrn, dgt3,
Dh44, Dhc36C, Dhc64C, Dhdds, Dhpr, Diap1, Diap2, Diedel, dikar, DIP1, DIP1-RB, DIP2, Dis3, Dis3-RA, disco-r, dj-1beta, Dlg5, Dlic, dmpd, dmt, Dmtn, DnaJ-1, dnc, dnt, Doa,
Doc1, Doc2, Doc3, dod, Dolk, dom, dome, Dp, DPCoAC, Dph2, Dph4, Dpm2, Dpm3, dpr2, Dr, Drat, dre4, Drice, drk, drm, Droj2, Dronc, drongo, drongo-RC, drongo-RE,
Drp1, Dsp1, Duba, DUBAI, dup, Dyb, Dyb-RC, Dyrk3, E(bx), E(spl)mbeta-HLH, e(y)3, E2f1, E3, E5, Eaf, eas, ebd1, ebi, ec, Echs1, eco, EDTP, eEF1alpha1, eEF1delta, eEF1gamma,
eEF2, eEF5, eff, Egfr, egl, Eglp1, Ehbp1, eIF1, eIF2Bepsilon, eIF2gamma, eIF3c, eIF3d1, eIF3k, eIF4A, eIF4B, eIF4E1, eIF4EHP, eIF4G2, eIF6, elm, Elp2, Elp3, emb, EMC1, ems,
en, EndoGI, enok, enok-RA, Ent1, Epg5, Eph, Eph-RC, Ephrin, eRF3, erm, ERp60, ERR, Esyt2, Evi5, ewg, exex, exu, ey, eyg, eyg-RA, Fam92, Fancm, Fas1, Fatp1,
fax, Fem-1, Fib, Fibp, fidipidine, Fis1, Fkbp12, Fkbp39, Fkbp59, fl(2)d, flfl, for, frj, Frl, frtz, fru, fs(1)h, fs(1)N, fs(2)ltoPP43, fs(2)ltoPP43-RA, fs(2)ltoPP43-RB, Fsn, ftz-f1, Fuca, Fur1,
fuz, G9a, galla-1, Galphai, Galphaq, Galphas, gammaTub37C, garz, gbb, Gbeta13F, Gbeta76C, GCC185, Gclm, GCS2alpha, Gdap2, Gef26-RC, gek, Gen, Gga, Ggamma1, Gint3, Girdin, Git, GLaz, GLaz-RA,
GlcAT-S, GlcT, glec, Glg1, GlnRS, Glys, Gnf1, Gnptab, gny, Got2, Got2-RA, Gp150, Gp150-RC, Gp93, Gpat4, gpp, Gprk1, Graf, grh, Grip91, grn, grnd, gro, grp, gs,
GstE12, GstE14, gudu, Gug, gukh, gw, Gyc76C, H, H15, hang, Haspin, Hat1, hay, Hcf, Hcs, HDAC1, HDAC3, heix, Hem, HemK2, heph, Hers, Hexo2, Hil, Hipk,
His2Av, His4:CG31611, HisRS, hiw, Hmgcr, HmgZ, Hmu, Hmu-RA, homer, homer-RB, HP5, HP5-RB, hpo, hppy, Hr3, Hr39, Hrb87F, Hrb98DE, hrg, hrm, Hs6st, Hsc70-4, Hsp68, hth, htk,
HtrA2, hts, Hydr1, I-2, Idi, ifc, ihog, IleRS, IM18, inaE, inc, Indy, Ing3, INPP5E, IntS3, IntS6, Invadolysin, Ip259, IP3K2, Ip6k, IPIP, Ir60b, Irc, ire-1-RC, Ire1,
Irp-1A, Iru, Iswi, Itgbn, jagn, jar, jog-RB, Jra, jumu, Jupiter, jvl, Kank, Karybeta3, Kat60, kat80, katanin-60-RA, Kdm3, Keap1, kel, ken, kibra, Kif3C, klar, KLHL18, Klp98A,
KP78a, KP78b, Kpc1, Kpc2, Kr-h2, ksh, kuk, kuk-RB, kuz, L, l(1)G0320, l(2)34Fd, l(2)dtl, l(2)gd1, l(2)gl, l(2)k09022, l(2)k10201, l(2)not2, l(3)80Fg, l(3)80Fj, l(3)82Fd-RB, l(3)82Fd-RG, l(3)82Fd-RJ, l(3)82Fd-RM, l(3)82Fd-RN,
l(3)82Fd-RQ, l(3)L1231, l(3)psg2, Lac, lace, LanB1, lap, lark, larp, Larp4B, lawc, lbe, lds, Leash, lectin-22C, lectin-28C, Letm1, LeuRS-m, lgs, lig, lili, lilli, Lim1, lin, Lint-1,
Liprin-alpha, Liprin-beta, Lipt1, Lk6, Lkb1, Lnk, Lnpk, loaf, lobo, loco, lqfR, Lrr47, Lrrk, lt, lute, LysB, M6, Maf1, mago, magu, mah, mam, Map205, Marf1, mars,
mask, Mat1, mbc, mbc-RA, Mbs, Mbs-RA, Mccc1, Mcr, MCU, Mdh1, mdy, me31B, MED19, MED21, MED25, MED26, MED27, MED9, Mef2, mEFTs, mei-S332, Meltrin, Men-b, MEP-1, MESK2,
mew, Mfe2, mfr, mfrn, MFS10, MFS14, MFS15, MFS16, Mgat1, Mgat2, mge, mib1, Mic26-27, mid, mIF2, mio, Mio-RE, mip120, Miro, Mitf, Mkk4, Mlc-c, Mms19, mnb, MnM,
Mnr, Mnt, Mocs1, Mondo, morgue, Mov10, Mpc1, Mpcp2, Mppe, MrgBP, Mrgn1, mri, mrj, MRP, mRpL1, mRpL11, mRpL13, mRpL18, mRpL3, mRpL33, mRpL34, mRpL47, mRpL53, mRpS14, mRpS16,
mRpS21, mRpS26, mRpS5, mRpS6, MSBP, msk, msn, mtd, mthl1, mthl14, mthl15, Mtmr6, MtnA, Mtpalpha, mts, mtSSB, mu2, muc, Mul1, mus101, mus101-RA, Mvd, Myb, myo, Myo31DF,
mys, N, Naa15-16, Nacalpha, NaCP60E, Nadk2, NANS, NaPi-III, NAT1, Naus, Naxe, nclb, ND-20, ND-39, ND-49, ND-AGGG, ND-B14.5B, ND-B17, ND-B18, ND-B8, ND-MWFE, nej, Nelf-E, Nemp, nemy,
Nepl19, Nepl20, Nepl8, nero, Nf-YA, Nf-YB, Nf-YC, NHP2, Nin, Nipped-A, Nlp, nmo, Noa36, noc, nocte, nod, noi, Non1, nonA-l, Nop17l, Nopp140, norpA, Not1, Not1-RE, Npc1a,
Npc2a, Nph, Nrg, nrm, nrv2, Ns2, NSD, Nt5c, Ntf-2, Ntf-2r, NTPase, Nuak, nub, Nubpl, NUCB1, nudC, nudE, nuf, nuf-RB, Nuf2, Nup205, Nup37, Nup44A, Nup58, Nup75,
Nup93-1, Nup98-96, oaf, Oatp30B, Oatp30B-RC, Obp99b, oc, Ocrl, Oda, Ogdh, omd, opa, Optix, Orc4, Orct, osi, otp, ova, p120ctn, p120ctn-RA, p53, P58IPK, pAbp, pad, Paip2,
Pak, Pal1, pan, PAN2, PAN3, PAPLA1, Parg, Parp1, Pax, Pax-RF, pbl, Pc, PCNA, Pde11, Pdhb, Pdi, Pdk1, pds5, PDZ-GEF, Pex23, Pex3, Pez, Pez-RA, Pfrx, Pfrx-RA,
pgant10, Pgant3, Pgant9, PGAP5, Pgi, Pglym78, PGRP-LA, ph-d, ph-d-RB, Phf7, PhKgamma, PhKgamma-RA, pho, phu, Pi3K68D, Pi3K92E, Pi4KIIIalpha, pico, pie, Pif1, PIG-C, PIG-S, pigeon, Pih1D1, PIP4K,
Pits, pkaap, Pkc98E, Plc21C, Pldn, PlexA, plexA-RB, PlexB, plum, PMCA, pnr, pns, pnt, PolA1, PolI, polo, PolQ, Polr1B, Polr1D, Polr1F, Polr2E, Polr2F, Polr2H, PolrMT, Pomp,
Pop1, Pop2, Pop4, POSH, Poxm, Pp1-87B, Pp2A-29B, PP2A-B'-RC, PP2A-B'-RK, Ppa, Ppat-Dpck, Ppcs, ppk29, prage, PRAS40, PRL-1, prod, Prosalpha3, Prosalpha4, Prosalpha6, Prosbeta3, Prosbeta5, Prx2, Prx5, psq,
ptc, pths, Ptp10D, Ptp61F, Ptx1, puc, pug, puml, Pus10, put, put-RA, px, px-RC, PXo, Pym, pzg, r, Rab1, Rab14, Rab18, Rab21, Rab21-RC, Rab26, Rab7, Rabex-5,
RabGGTa, Rack1, Rad23, Rala, Ran, Rap1, RapGAP1, ras, Ras64B, raskol, Rat1, raw, Rbsn-5, Rca1, Rcc1, Rcd-1, rdgBbeta, rdx, Regnase-1, regucalcin, regucalcin-RD, Remo, Reps, retm, Rexo5,
RFeSP, rgr, rgr-RA, Rh5, Rheb, Rho1, RhoGAP19D, RhoGEF3, RhoU, RIOK2, Ripalpha, rl, Rm62, RNASEK, Rnb, Rnf11, rno, ro, Rop, roq, RpL10, RpL10Ab, RpL11, RpL13A, RpL14,
RpL15, RpL17, RpL19, RpL22, RpL23, RpL23A, RpL24, RpL27A, RpL28, RpL3, RpL30, RpL31, RpL32, RpL34b, RpL35, RpL35-RA, RpL37-1, RpL38, RpL4, RpL41, RpL5, RpL6, RpL7, RpL8, RpLP0,
RpLP1, RpLP2, Rpn1, Rpn2, Rpn5, Rpn6, Rpn9, Rpp20, RpS11, RpS12, RpS14a, RpS14b, RpS15, RpS15Aa, RpS19b, RpS2, RpS20, RpS21, RpS23, RpS24, RpS25, RpS26, RpS27, RpS27A, RpS28a,
RpS28b, RpS29, RpS30, RpS3A, RpS4, RpS5a, RpS9, Rrp47, Rrp5, RtcB, Rtnl1, Rtnl1-RD, rtv, Rubicon, rut, S, salm, SamDC, Sans, Sap-r, Sar1, sax, sax-RA, sax-RB, Sbds,
Sc2, Sc2-RA, SC35, SC35-RB, SCaMC, SCAP, SCCRO3, SCCRO4, scf, Scgbeta, schlank, Scm, scny, Scr, scra, scramb1, scrib, ScsbetaA, ScsbetaG, SdhC, sdt, sdt-RB, Sec20, Sec61alpha, Sec61beta,
Sec61gamma, Sec8, Secp43, sei, sel, Serinc, sesB, Sesn, Set, Set1, Set2, SF2, Sf3a1, Sf3b2, Sfmbt, Sfxn2, sgg, sgll, Sgt1, SH3PX1, Shark, Shc, shi, Shmt, shn,
shn-RC, shot, shtd, sick, side-II, Sik3, simj, Sin1, Sin3A, sina, Sirt2, Sirt4, Sirup, siz, skd, SkpB, skpB-RA, sktl, Slbp, Slh, sli, slim, SLIRP2, slmb, slmo,
slp1, Slu7, slv, SMC1, SmD3, smg, Smg5, Sms, Smyd4-4, Snap24, Snapin, Snp, snRNP-U1-70K, snRNP-U1-C, SNRPG, Snx16, Snx27, Snx3, Socs16D, Socs16D-RA, Socs36E, solo, sordd1, Sos, sowah,
Sox102F, Sox14, Sox21b, sp3, spas, Spase22-23, Spec2, spen, Spf45, spg, spi, Spn, Spn-RA, Spn55B, Spn88Ea, spoon, SppL, Sps1, Spt-I, Spt20, Spt6, spz, Sqor, squ, Sras,
Src64B, SREBP, Srg3, srl, srp, Srp54k, SRPK, SRPK-RA, SRPK-RB, SRPK-RC, Sry-delta, ss, ssp3, sta, stau, stc, step, Stip1, stl, STUB1, stx, sty, Su(dx), Su(H), Su(var)2-10,
Su(var)2-10-RG, Su(var)2-10-RI, Su(var)2-HP2, Su(var)3-9, Su(z)2, sub, subdued, Sucb-RA, sud1, Sulf1, Sumo, sut1, sxc, Sxl, Syn2, Syn2-RE, syndapin, Syngr, Syx13, Syx17, T48, Taf1, TAF1B, TAF1C-like, Taf3,
Taf4, Taf6, Taf7, tai, tai-RA, Tailor, Taldo, Tasp1, Taz, Tbc1d22, Tbca, TBPH, Tcs5, Tctp, tefu, Teh1, tej, Ten-m, TER94, Tfb1, TfIIA-S, TfIIEalpha, TfIIS, Tgi, THADA,
tho2, Thor, Tim17b, Tim17b1, Tim23, Tip60, Tis11, tko, Tlk, tlk-RC, Tm1, Tmep, TMS1-RA, Tmtc3, tna, tna-RB, Tnpo-SR, Tob, toc, toc-RF, Tom7, Tomosyn, Top1, Top2, Top3beta,
mTor, toy, TP53INP, TppII, Tpr2, Tpst, TRAM, trbd, trc, Trf4-1, TrpRS, trx, Try29F, Tsf2, tsh, Tsp, Tsp42Ed, Tsp42Ee, Tsp66E, Tsp96F, tsr, Tsr1, Ttc19, Ttc7, Ttd14,
ttk, TTLL12, tun, tweek, tws, Txl, tyf, tzn, U2af38, U3-55K, Uba1, Ubc6, UbcE2H, Ube3a, Ubi-p63E, Ubqn, Ubr1, Ufd1, Ugt316A1, unc, Unc-115a, unc-13, unc-13-RB, unc-13-RC, unc-5,
Unc-76, Upf2, UQCR-11, UQCR-Q, ush, Usp10, Usp16-45, Usp2, Usp47, Usp5, Usp7, uzip, vas, velo, Veneno, vers, Vha13, Vha16-1, Vha26, Vha55, Vha68-1, VhaAC39-1, VhaAC45, VhaM9.7-b, vig,
vlc, Vps11, Vps16A, Vps33B, Vps36, Vrp1, Vrp1-RE, vsg, Vsx1, Vsx2, wac, wake, wap, wapl, WASp, waw, wcy, wde, Wdfy2, wdn, Wdr62, Wee1, wg, wgn, wrd,
wts, wuho, xit, yem, Yeti, Yif1, yin, yki, yps, yrt, Ythdc1, ytr, ZAP3, Zdhhc8, zf30C, zfh2, Zif, zip, Zip102B, Zip99C, Zmynd8, Zn72D, ZnT77C, zpg, Zyx
